Organism: Drosophila melanogaster
Source: TFLink, small- and large-scale evidence

Targets (44):
CG18549, MFS10, aay, Mppe, tank, RpL23A, Sry-delta, Atf3, CG3552, PIG-F, zf30C, dup, CG12194, RpS3A, HmgZ, l(2)not2, Elp5, mRpS23, moody, SRPK-RC, Alg3, CenG1A, chif, Lon, pds5,
Polr2F, Lk6, CG1275, Msp300, CG3437, for, Boot, Hexo2, NFAT, nkd, CHMP2B, SRPK-RA, SRPK, Cnx99A, RluA-1, SRPK-RB, CG1792, mRpL23, Tcs5

Transcription factor: Dmel\CG5245 (uncharacterized protein)
